Organism: Homo sapiens
Source: miEAA, miRTarBase mature

microRNAs (2):
hsa-miR-124-3p, hsa-miR-17-5p

microRNA set: EPB41L5
